Organism: Rattus norvegicus
Source: miEAA, miRWalk GO mature

microRNAs (11):
rno-miR-30b-5p, rno-miR-1-3p, rno-miR-15b-5p, rno-miR-21-5p, rno-miR-16-5p, rno-miR-25-3p, rno-miR-30e-5p, rno-miR-30d-5p, rno-miR-92b-3p, rno-miR-30c-5p, rno-miR-30a-5p

microRNA set: GO0007569 cell aging
